Disease: major depressive disorder
Species: Mus musculus
Database: Alliance of Genome Resources disease annotations
Description: A depressive disorder that is characterized by at least two weeks of loss of interest or pleasure in normally enjoyable activities or depressed mood along with additional cognitive or somatic impairments such as appetite or weight changes, sleep difficulties, psychomotor agitation or retardation, fatigue or loss of energy, diminished ability to think or concentrate, feelings of worthlessness or excessive guilt, and suicidality.
Identifier: DOID:1470
Synonyms: involutional depression; involutional melancholia; involutional paraphrenia; involutional paraphrenias; involutional psychoses; involutional psychosis
Parent terms: is a depressive disorder
Child terms with annotated genes: melancholic depression (8)
Evidence codes: IEA electronic annotation; TAS traceable author statement

Associated genes (58):
- Adcy3 (adenylate cyclase 3): implicated, TAS (Adcy3<tm1Drs>) PMID:26868444 | implicated via orthology, IEA based on ADCY3 (Hsa)
- Apoa1 (apolipoprotein A-I): marker via orthology, IEA based on Apoa1 (Rno)
- Apoa4 (apolipoprotein A-IV): marker via orthology, IEA based on Apoa4 (Rno)
- Arrb1 (arrestin, beta 1): marker via orthology, IEA based on ARRB1 (Hsa)
- Atosb (atos homolog B): marker via orthology, IEA based on ATOSB (Hsa)
- Bdnf (brain derived neurotrophic factor): marker via orthology, IEA based on BDNF (Hsa)
- Ca1 (carbonic anhydrase 1): implicated, TAS (Ca1<tm1.1Nju>) PMID:37013604
- Cadm1 (cell adhesion molecule 1): marker via orthology, IEA based on CADM1 (Hsa)
- Calm2 (calmodulin 2): marker via orthology, IEA based on CALM2 (Hsa)
- Chrm2 (cholinergic receptor, muscarinic 2, cardiac): marker via orthology, IEA based on CHRM2 (Hsa)
- Chrnb3 (cholinergic receptor, nicotinic, beta polypeptide 3): marker via orthology, IEA based on CHRNB3 (Hsa)
- Cntnap2 (contactin associated protein-like 2): implicated via orthology, IEA based on CNTNAP2 (Hsa)
- Crtc1 (CREB regulated transcription coactivator 1): implicated, TAS (Crtc1<Gt(XK522)Byg>) PMID:22592058
- Ctnnd2 (catenin delta 2): implicated via orthology, IEA based on CTNND2 (Hsa)
- Cyp2d10 (cytochrome P450, family 2, subfamily d, polypeptide 10): implicated via orthology, IEA based on CYP2D6 (Hsa)
- Cyp2d11 (cytochrome P450, family 2, subfamily d, polypeptide 11): implicated via orthology, IEA based on CYP2D6 (Hsa)
- Cyp2d12 (cytochrome P450, family 2, subfamily d, polypeptide 12): implicated via orthology, IEA based on CYP2D6 (Hsa)
- Cyp2d22 (cytochrome P450, family 2, subfamily d, polypeptide 22): implicated via orthology, IEA based on CYP2D6 (Hsa)
- Cyp2d26 (cytochrome P450, family 2, subfamily d, polypeptide 26): implicated via orthology, IEA based on CYP2D6 (Hsa)
- Cyp2d34 (cytochrome P450, family 2, subfamily d, polypeptide 34): implicated via orthology, IEA based on CYP2D6 (Hsa)
- Cyp2d40 (cytochrome P450, family 2, subfamily d, polypeptide 40): implicated via orthology, IEA based on CYP2D6 (Hsa)
- Cyp2d9 (cytochrome P450, family 2, subfamily d, polypeptide 9): implicated via orthology, IEA based on CYP2D6 (Hsa)
- Dgka (diacylglycerol kinase, alpha): marker via orthology, IEA based on DGKA (Hsa)
- Disc1 (disrupted in schizophrenia 1): marker via orthology, IEA based on DISC1 (Hsa) | implicated via orthology, IEA based on DISC1 (Hsa)
- Dusp1 (dual specificity phosphatase 1): marker via orthology, IEA based on DUSP1 (Hsa)
- Eif4b (eukaryotic translation initiation factor 4B): marker via orthology, IEA based on EIF4B (Hsa)
- Fkbp5 (FK506 binding protein 5): implicated via orthology, IEA based on FKBP5 (Hsa)
- Foxp2 (forkhead box P2): implicated via orthology, IEA based on FOXP2 (Hsa)
- Gata1 (GATA binding protein 1): marker via orthology, IEA based on GATA1 (Hsa)
- Hspa1a (heat shock protein family A (Hsp70) member 1A): implicated via orthology, IEA based on HSPA1A (Hsa)
- Hspa1l (heat shock protein 1-like): implicated via orthology, IEA based on HSPA1L (Hsa)
- Htr1b (5-hydroxytryptamine (serotonin) receptor 1B): implicated via orthology, IEA based on HTR1B (Hsa)
- Htr2a (5-hydroxytryptamine (serotonin) receptor 2A): implicated via orthology, IEA based on HTR2A (Hsa)
- Htr2c (5-hydroxytryptamine (serotonin) receptor 2C): implicated via orthology, IEA based on Htr2c (Rno)
- Il10 (interleukin 10): implicated via orthology, IEA based on IL10 (Hsa)
- Il3 (interleukin 3): marker via orthology, IEA based on IL3 (Hsa)
- Il5 (interleukin 5): marker via orthology, IEA based on IL5 (Hsa)
- Il6 (interleukin 6): implicated via orthology, IEA based on IL6 (Hsa)
- Lbp (lipopolysaccharide binding protein): marker via orthology, IEA based on LBP (Hsa)
- Marcks (myristoylated alanine rich protein kinase C substrate): marker via orthology, IEA based on MARCKS (Hsa)
- Mc1r (melanocortin 1 receptor): implicated via orthology, IEA based on MC1R (Hsa)
- Med12 (mediator complex subunit 12): implicated via orthology, IEA based on MED12 (Hsa)
- Nos1 (nitric oxide synthase 1, neuronal): marker via orthology, IEA based on Nos1 (Rno)
- Npy2r (neuropeptide Y receptor Y2): implicated via orthology, IEA based on NPY2R (Hsa)
- Nr3c1 (nuclear receptor subfamily 3, group C, member 1): implicated via orthology, IEA based on NR3C1 (Hsa)
- Nrg1 (neuregulin 1): marker via orthology, IEA based on NRG1 (Hsa)
- Ntrk2 (neurotrophic tyrosine kinase, receptor, type 2): implicated via orthology, IEA based on NTRK2 (Hsa)
- Pawr (pro-apoptotic WT1 regulator): marker via orthology, IEA based on PAWR (Hsa)
- Pdyn (prodynorphin): marker via orthology, IEA based on PDYN (Hsa)
- Psme1 (proteasome (prosome, macropain) activator subunit 1 (PA28 alpha)): marker via orthology, IEA based on PSME1 (Hsa)
- Pten (phosphatase and tensin homolog): marker via orthology, IEA based on PTEN (Hsa)
- Raph1 (Ras association (RalGDS/AF-6) and pleckstrin homology domains 1): marker via orthology, IEA based on RAPH1 (Hsa)
- Slc5a7 (solute carrier family 5 (choline transporter), member 7): marker via orthology, IEA based on SLC5A7 (Hsa)
- Slc6a4 (solute carrier family 6 (neurotransmitter transporter, serotonin), member 4): implicated via orthology, IEA based on SLC6A4 (Hsa)
- Syn1 (synapsin I): marker via orthology, IEA based on SYN1 (Hsa)
- Tent5a (terminal nucleotidyltransferase 5A): marker via orthology, IEA based on TENT5A (Hsa)
- Tlr7 (toll-like receptor 7): marker via orthology, IEA based on TLR7 (Hsa)
- Tph2 (tryptophan hydroxylase 2): implicated via orthology, IEA based on TPH2 (Hsa)

Further genes annotated to more specific terms (5):
Gabrd Tph1 Hap1 Morc1 Adcy7
